GTEx Colon 20-29 vs 40-49
Homo sapiens, Harmonizome dataset GTEx Tissue-Specific Aging Signatures

aging signature described by "GTEx [Tissue] [Background Age] vs [Sample Age]" (Genotype Tissue Expression)

Set type: tissue sample
Association: gene-tissue sample associations by differential expression of gene across tissue samples
Measurement: gene expression by RNA-seq

Increased expression (24):
- EYA4 (EYA transcriptional coactivator and phosphatase 4)
- PTCHD4 (patched domain containing 4)
- CDKN2A (cyclin dependent kinase inhibitor 2A)
- HEIH (hepatocellular carcinoma up-regulated EZH2-associated long non-coding RNA)
- TK2 (thymidine kinase 2)
- EDA2R (ectodysplasin A2 receptor)
- CCDC178 (coiled-coil domain containing 178)
- TMEM140 (transmembrane protein 140)
- EIF3J-DT (EIF3J divergent transcript)
- DNAJB2 (DnaJ heat shock protein family (Hsp40) member B2)
- ATOH8 (atonal bHLH transcription factor 8)
- SCN1B (sodium voltage-gated channel beta subunit 1)
- ABCB5 (ATP binding cassette subfamily B member 5)
- PPM1K (protein phosphatase, Mg2+/Mn2+ dependent 1K)
- MAF (MAF bZIP transcription factor)
- GPNMB (glycoprotein nmb)
- SLC25A30 (solute carrier family 25 member 30)
- BET1 (Bet1 golgi vesicular membrane trafficking protein)
- C12orf76 (chromosome 12 open reading frame 76)
- FAM180A (family with sequence similarity 180 member A)
- PEX6 (peroxisomal biogenesis factor 6)
- MANEA-DT (MANEA divergent transcript)
- TMEM42 (transmembrane protein 42)
- ZNF610 (zinc finger protein 610)

Decreased expression (2):
ZNF629, SNORD22
